Aminopeptidase
Homo sapiens, Human Protein Atlas

Genes (29):
- DNPEP (aspartyl aminopeptidase)
- KDM8 (lysine demethylase 8 (putative))
- NPEPL1 (aminopeptidase like 1)
- METAP2 (methionyl aminopeptidase 2)
- METAP1D (methionyl aminopeptidase type 1D, mitochondrial)
- RNPEP (arginyl aminopeptidase)
- XPNPEP2 (X-prolyl aminopeptidase 2)
- RNPEPL1 (arginyl aminopeptidase like 1)
- DPP3 (dipeptidyl peptidase 3)
- TPP2 (tripeptidyl peptidase 2)
- NAALADL1 (N-acetylated alpha-linked acidic dipeptidase like 1)
- DPP4 (dipeptidyl peptidase 4)
- ANPEP (alanyl aminopeptidase, membrane)
- DPP7 (dipeptidyl peptidase 7)
- DPP8 (dipeptidyl peptidase 8)
- DPP9 (dipeptidyl peptidase 9)
- LAP3 (leucine aminopeptidase 3)
- LNPEP (leucyl and cystinyl aminopeptidase)
- ERAP1 (endoplasmic reticulum aminopeptidase 1)
- AOPEP (aminopeptidase O (putative))
- XPNPEP3 (X-prolyl aminopeptidase 3)
- JMJD7 (jumonji domain containing 7)
- TRHDE (thyrotropin releasing hormone degrading enzyme)
- ERAP2 (endoplasmic reticulum aminopeptidase 2)
- METAP1 (methionyl aminopeptidase 1)
- NPEPPS (aminopeptidase puromycin sensitive)
- ACTMAP (actin maturation protease)
- XPNPEP1 (X-prolyl aminopeptidase 1)
- ENPEP (glutamyl aminopeptidase)
